Organism: Mus musculus
Source: miEAA, GO Annotations indirect mature

microRNAs (54):
mmu-miR-465c-5p, mmu-miR-1955-3p, mmu-miR-1192, mmu-miR-223-3p, mmu-miR-181a-5p, mmu-miR-18a-5p, mmu-miR-541-5p, mmu-miR-23b-3p, mmu-miR-1981-5p, mmu-miR-425-5p, mmu-miR-34b-5p, mmu-miR-466c-3p, mmu-miR-149-5p, mmu-miR-291a-3p, mmu-miR-297a-5p, mmu-miR-3110-5p, mmu-miR-590-5p, mmu-miR-5125, mmu-miR-105, mmu-miR-7b-5p, mmu-miR-302a-3p, mmu-miR-30e-5p, mmu-miR-124-3p, mmu-miR-23a-3p, mmu-miR-146a-5p,
mmu-miR-5127, mmu-miR-19b-3p, mmu-miR-362-5p, mmu-miR-294-3p, mmu-miR-1971, mmu-miR-465a-5p, mmu-miR-21a-5p, mmu-miR-465b-5p, mmu-miR-136-5p, mmu-miR-17-5p, mmu-miR-3070-2-3p, mmu-miR-3070-3p, mmu-miR-302b-3p, mmu-miR-340-5p, mmu-miR-686, mmu-miR-150-5p, mmu-miR-466p-3p, mmu-miR-466b-3p, mmu-miR-376c-3p, mmu-miR-495-3p, mmu-miR-1a-3p, mmu-miR-9-5p, mmu-miR-18b-5p, mmu-miR-450a-5p, mmu-miR-302d-3p,
mmu-miR-7a-5p, mmu-miR-146a-3p, mmu-miR-295-3p, mmu-miR-129-5p

microRNA set: JUN kinase binding (GO:0008432)
